actions
Homo sapiens, Harmonizome dataset GeneRIF Biological Term Annotations

Set type: biological term
Association: gene-biological term associations from literature-supported statements describing functions of genes
Measurement: association by literature curation

Genes (418):
PTTG1, EZR, GNRH1, BRCA2, CLEC2D, DUSP5, PTGER3, APLN, DEFA1, IFNA1, CNR2, IL21, LHCGR, PRKD1, APOA4, JAK1, GHRH, CYSLTR2, MEN1, GNA13, ATG4A, PDGFRB, KCNJ11, CCNT1, NR3C1,
EGF, KDM3B, ITGB1, KLK1, PTPRZ1, OXTR, IFNB1, ADORA2B, MIR21, TXNDC15, SIRT1, BMP7, MLNR, GCG, JAK2, ABCC8, GDF9, LRP1, UTS2R, NPY, STIM1, CRABP2, NR3C2, NPPC, PRKAG1,
NOS1, WNK3, IL5, MTRNR2L9, NPSR1, IL1R2, TRIM28, MTRNR2L10, GRN, MTRNR2L6, ANXA1, DDAH1, CD180, GJA1, NEWENTRY, PTHLH, MUSK, RAP2A, LEP, KCNH2, CRP, ITGB3, LGALS3, PDIA3, AHR,
CCT6B, FADD, CCKBR, TRPM8, PPARD, THRB, TWIST1, DEFA5, MTOR, NDRG2, TRPV2, NOS3, MOK, PTH, KISS1, IL10, PAQR9, UBE2D3, AGT, PGRMC1, HSP90AA1, FHL2, HMOX1, BDNF, NFKB1,
RIPK2, PFDN1, DLX2, FGF8, PON1, TP53, IGFBP6, PRL, IL1B, PPARA, AQP2, TNIP3, PTGIR, SPRY2, CTLA4, ANGPT2, CRH, MYC, IRF8, HSPB1, CHRM1, AKAP13, TRPC6, NSA2, NR4A2,
AGTRAP, IRS4, CIT, TAAR1, CREB1, YY1, SREBF1, APOE, NUCB2, FAIM, TTK, AGTR1, NR0B1, PDYN, IL6, RAF1, CRHR1, ADORA2A, NPS, MAPK8, DNMT1, CXCL12, DKK3, FCGR2B, SNCA,
DDAH2, NMU, C3, MAPK14, MTNR1A, APEX1, RAP1A, SMAD6, FGF23, GSTM1, DRD2, P2RY12, P2RY11, NR4A1, XRCC6P2, RARA, P2RX7, CCL2, CLOCK, PHEX, PRKAB2, PLCB2, BCL2L1, DUSP1, IL32,
ESR1, RLN3, HTR7, IGFBP3, PGR, HRAS, ADORA3, TRPV1, CCNC, PCNA, NELFB, MIR503, PRKCB, SIRPA, MTRNR2L2, HNF1A, CCR3, RBP4, NFATC2, TRIM25, NEUROG2, TAC1, CNR1, BMAL1, STX1A,
INHBA, MATK, IL18, IL4, GHSR, SKP2, RHOA, ADORA1, PLTP, NOL3, INS, GRM1, RETN, HSPA4, FGF21, JUND, ANXA6, TNFRSF1A, SET, RLN1, GPR68, IGFBP4, RSAD2, SAT1, IL6R,
THG1L, CYP19A1, AR, PAQR6, IL2, CDK9, OSTN, GJB1, NELFA, STAT3, CCN5, MSN, NRP1, TRAF6, ZEB2, REST, GNAS, HNF4A, MAP3K5, GRP, HTR4, BDKRB2, SHH, MTRNR2L4, PPARGC1A,
UCHL1, AGTR2, CDH1, IRAK1, NGF, CD80, CD274, KNG1, IGF2, ARFGEF1, SPHK2, LATS1, IFT57, SCARB1, FOLR2, EPO, IGF1R, WASL, NR1H2, NDUFA13, RXFP2, PTGER4, AMH, ADAMTS15, ESR2,
CXCL10, RXFP1, ATG4B, INSL3, AKT1, RARB, TLR4, ABCC9, SPHK1, BRINP3, NPR1, NPR3, GIP, ATG4D, LMO2, CSF2, NOS2, GHRL, ADIPOQ, NAMPT, CETP, TNF, FSHR, FKBP4, CSF1R,
ANGPT1, ERBB2, MTRNR2L5, ELMO1, RARG, P2RX4, CPO, TGFB2, FLI1, CCN2, RELA, RASGRF1, GIPR, YY2, S100A4, KCNA2, IL1A, ARNT, MTRNR2L8, FEN1, TOP2A, IGF1, APP, PRKAA1, MIR424,
MAPK1, FN1, PRKG1, ACTB, SERPINE2, RN7SK, PTPN1, TXNRD1, FST, PDGFB, WNT4, ENHO, SMAD3, CCND1, GNRH2, RHOC, RDX, HCRT, CYLD, MAPK3, CDC20, ADRA2C, TACR1, SST, FKBP5,
CTNNB1, LTF, FGFR2, AMFR, SIN3A, PTGS2, CAMLG, HTR2C, CHRM3, PDPK1, ADAMTS4, NR5A1, CTSD, EGFR, TXNDC9, NPPB, SEMA3F, NR5A2, PTK2, VEGFA, HCN4, ATF5, AKT2, MDM2, BAX,
S100A2, ELAVL1, APPL1, IGFBP1, AGAP2, BRCA1, PPARG, MTRNR2L1, ITGB2, PDIA2, TNFRSF11B, MIR134, MRGPRD, CACNA1C, VDR, GH1, FSTL3, RCBTB1, NR1H3, CLIP1, DLX5, TGFB1, IGFBP5, KLF10, SELE,
ADAM9, UCN2, MMP9, INSR, SP1, PTEN, IL34, MTRNR2L3, ACE2, RPS6KA1, ACE, ACAT1, NRAS, ABCB1, DPP4, IGFBP2, MTRNR2L7, LEPR
